# methyl accepting chemotaxis protein complex

Organism: Pseudomonas aeruginosa PAO1
Source: Gene Ontology annotations
Aspect: cellular component
Evidence codes: IBA biological aspect of ancestor

A transmembrane protein complex that consists of multiple methyl-accepting chemoreceptor protein subunits, a histidine kinase and a connector protein and which functions in the regulation of flagellar rotary motor activity in response to an external chemical stimulus.

Genes annotated directly: part of, IBA (5):
- PA0175 (chemotaxis protein methyltransferase)
- PA0177 (purine-binding chemotaxis protein)
- pilK (methyltransferase PilK)
- wspC (biofilm formation methyltransferase WspC)
- wspD (hypothetical protein)

Identifier: GO:0098561
Parent terms: is a protein-containing complex
